Organism: Homo sapiens
Source: TFLink, small- and large-scale evidence (part 3 of 5)

Targets, continued:
RRAD, SH3BP2, GLB1L, LRRC34, CAVIN3, DDX52, MARCHF7, SYN3, DNAH14, ANP32B, C2orf42, TSHR, MATR3, PDGFC, ILF3, ANXA7, SGK1, LTB4R, CIBAR1, MMP7, KIAA1143, UQCRFS1, OR2L5, ST3GAL2, DMC1,
ITGB4, LMBR1L, ACOT11, TRAF5, SPMIP8, NR3C1, BET1L, GNGT1, MEPCE, ITGA7, IL19, KAT14, FLI1, TGFBI, RSPH6A, IKBKG, EP400, FGF1, FKTN, ATP10D, GYS1, TMEM43, C2orf68, KRT18, ZFYVE27,
EEF1G, EXO5, GATD1, DUS2, CSNK1A1, PREPL, RFT1, GABRA6, MNAT1, C19orf44, KDM4D, SRSF8, ALDH9A1, UBR7, CTSH, GRTP1, RNF183, GJD4, WDR19, ZSWIM2, PLK5, MTAP, MDM2, STC1, YIPF3,
PIBF1, ZNF304, G3BP2, TBX10, TCF25, LIX1L, ACAD8, FBLN7, TRIM9, PCSK5, MME, EDNRB, MKNK1, CCDC87, ZDHHC17, KCNA4, PAK1, MYMK, KATNAL1, CXCL8, UNC50, AK4, GCSAM, GLTP, CACNG6,
RRBP1, DEFB134, MGAT4B, HTR3A, RPL31, RAB40B, ARRDC1, CYP24A1, CEMP1, VPS28, ZFP69B, COMMD7, FST, SRBD1, CDK13, SRSF2, PFKL, PIK3R4, MIF, ATL1, PTPN11, RP1, FMN1, ZNF217, TBC1D32,
VNN3P, HECW2, CYB5R2, HIGD2B, TMA16, PLXNA2, SALL2, CYC1, PACSIN3, MFF, USP3, MUC17, MADD, KNDC1, TRIM10, ODAD2, UTP4, FOXD2, CERT1, MAGI2, MROH8, H2AC14, NDST1, EYA4, VTI1B,
NDUFA3, HADHA, ASCL2, ZFP62, CASP5, GMEB1, JDP2, FGL1, ARHGAP33, ACER2, LRRTM2, SLC25A19, NFXL1, NUDCD2, SYT6, SMARCE1, RHPN2, RNF8, FAM20A, PCDHGA6, TAL1, NPM3, ANKRD24, NFIC, FAM174A,
CNGA3, NXPH2, SYT10, ZNF292, HHAT, FPR1, HEXIM2, POU4F3, BTRC, NMRK1, PPDPF, DCXR, TMEM270, SCN11A, RPL38, CFAP119, FHDC1, PPP1R18, PTPRT, TMEM107, IFNAR1, ZNF749, LSM1, TUT4, E4F1,
PLXNB2, TRMT10B, CFAP276, DESI2, FSCN2, OR4S1, NANP, AS3MT, PLK3, DLGAP3, ADORA1, ITPR3, IPO11, FLII, RTF2, KLK6, TAMALIN, ARPIN, DEPDC4, NAPRT, VGLL2, GNB4, CASP3, PCDHGB6, CD99,
B4GAT1, MINDY2, CIT, ZNF641, ENTPD6, PEX26, C11orf65, MRPL27, BICRA, COASY, KNCN, NAT2, CSNK1G1, TTC16, DYDC2, NFRKB, CYP2U1, HOMER3, NEK1, PLAAT2, LINC03040, TNPO2, TMEM170A, MBNL1, NDFIP1,
EI24, SULT6B1, DACT3, TMOD4, ARL14, ZDHHC5, SRD5A1, RASAL3, CELF3, SH3BP1, POLD4, ZBED4, HSF2, MARCHF10, SLC35G2, BUD31, PIGK, ZNF780A, USP50, VIPAS39, EIF4E3, OR7E24, SCAF11, RBKS, IRF4,
CYSRT1, SAXO5, ZSCAN21, ABCC6, TMED5, ASNS, GUCY2C, TFCP2L1, IGFBPL1, SLC27A5, KCNJ3, NFE2L2, LHFPL1, MSANTD4, KLHDC2, GRK2, ZNF444, SLF2, TSPO, ZFYVE1, AKAP12, SYCE1, TELO2, IFRD2, IFNB1,
GAMT, RAB28, SCNN1D, MREG, SSR1, XDH, HACL1, TYK2, TMEM275, ALOX15, RPL23, LAMB1, SCLY, ZNF736, HOXA5, RTN2, ZNF658, NDRG2, DNAJC6, MANF, LIN7A, AFAP1, GTF2F2, USH1C, TMEM114,
FAM170A, RAB40A, COPS7A, COPE, GHR, FIMP1, CD2, KIF20A, PNMA8A, AGAP2, TNFSF18, FILIP1L, GML, CMTM2, IKZF3, ZNF624, CTIF, CEACAM8, SHISA3, MCM3AP, TRBV5-1, TP53I3, ECSIT, NDOR1, BAD,
STAB1, RBM14, NR2F2, EYA2, SLC16A12, TRGJP2, IFT70A, STK31, TATDN2, BTBD10, ZNF521, BRINP3, TSGA13, GATA4, CNOT3, MFAP4, MRPS23, HBEGF, CNN1, RNF20, ASAH1, RAD54B, MRPL13, IL34, AP5Z1,
PTMA, PRR15, PHIP, ZNF182, NDUFB3, PSMB9, FOXN4, MTMR10, CNTNAP5, TAB3, ATP5F1D, DDX54, NAA35, OXSM, ANHX, F5, CCDC33, ZNF516, ZNF181, GNAZ, TBXA2R, ZNF616, ENTREP1, SMARCA2, PGCKA1,
FIG4, WDR12, AGMO, RNF19A, ZNF596, SLC75A1, SRFBP1, CABYR, CCDC142, C2orf76, ZNF138, PRPS1, GZMH, ZCCHC2, PAPOLG, GLTPD2, PAIP2, FGFR1OP2, CCNB1IP1, CWF19L1, ING3, GLRX3, HDGFL1, GGA1, TBC1D8,
POLR3GL, MSH6, ATP2C2, SERGEF, DNAJC25, AKAP1, KANK2, MGRN1, ISG20L2, SSR2, STMP1, GINM1, DGKQ, IFIT3, ZNF350, GSS, C6orf62, FAM227A, EWSR1, SLC35D3, MEIOB, CLEC12A, ZMAT4, SYT12, PKN2,
GCLM, BICDL2, KICS2, PATZ1, DCTN6, FBL, MTSS1, CEP128, TMEM39A, MARCHF3, ZNF675, ZBTB40, INO80B, FADS1, CCDC9B, ACSM2A, NALF1, PAG1, TEX19, GPALPP1, NSUN4, GSTZ1, EIF5AL1, RNF135, CTSB,
TRAPPC14, PALMD, EEF1AKMT2, PKDREJ, ACIN1, MOS, USH2A, TMEM267, THOC3, ALG1, DHRS4, SNCA, FBXO6, LSM14A, ZNF391, LRIG3, RDH13, PPM1B, RNF24, TMEM164, TMLHE, NUB1, DENND3, RFNG, SENP5,
CCDC88C, SART1, DCBLD1, SSBP4, OSBPL9, MTTP, DCAF11, NPRL2, ARAP3, PC, POT1, AIG1, SPOCK2, EBI3, STK11, NR5A1, FURIN, INHBB, NOSIP, NME1, LPCAT2, HRK, YJU2, PVALB, SLC2A12,
CDK1, CYP2C18, ARPC1B, UQCRC1, PHF20L1, HNRNPAB, NWD1, ENTPD1, KTI12, NAPEPLD, SLC35D4, C1orf56, MAGEC2, CSMD2, USO1, NTRK1, KCNG1, SIGLEC12, OSBPL6, MR1, PCDHB10, BRD1, TRIM6-TRIM34, ARID4B, TPPP3,
SPIN1, IHO1, AMZ2, CYP26A1, STMND1, GABRR1, JADE3, GPBP1, CRYZ, GNAT1, SLC18A1, RBIS, TIGD6, MS4A6A, MMP23B, FBXO2, GPR107, LRCH1, C17orf100, UVSSA, CACYBP, SEMA3F, SPOCD1, DBP, TOM1,
CKB, TNNC1, PTPN20, UBN1, ZNF552, IL2RA, HGS, ATXN1L, TSPAN32, GLYATL1, ARHGEF28, UGT8, TRMT61A, TRBV20OR9-2, COX7B, PHF7, CA4, KDM5B, DCTN2, DR1, PARVB, MCRIP1, HAGHL, RNF123, RASA4,
RPL17, SEC24B, AKAP6, XKRX, CDKL5, GJA3, RTL9, GNAL, DDR2, EPS15, DHX16, NFIB, RACGAP1, LEMD2, RMND5A, TEFM, KATNAL2, SRPRA, LRRC15, CFAP65, NLRP6, HSPBAP1, CD52, NDP, ZNF429,
PIP4P1, GPR183, ECE2, SLC7A1, NUDT15, HPCA, STAU2, ITGA11, HDDC2, DRAP1, GARNL3, TMOD3, PAX2, ANKRD54, SMG8, RANBP10, FMO1, EXOC3, LYPLAL1, ZDHHC15, BFSP2, OCLN, MBTPS2, EEF1AKMT3, CDK10,
CIART, LRMDA, ACKR4, MAP3K4, PPIH, HPSE, SPTLC2, KCTD6, DISC1, SARS1, TSPAN8, OXSR1, LRP5L, PDE10A, CCNF, ZNF234, CACHD1, LURAP1, MRGPRF, UBASH3B, CATSPERG, TRGV4, CELF2, SCAMP2, TOMM20,
KRT72, R3HDML, PPM1N, ACACB, DNM2, PRKCI, ORAI1, UGT2B15, DELE1, DCAF1, VPS25, SLC5A6, GRM8, FOXRED2, TTLL6, CERS6, DHRS7B, PIGN, TMEM232, SCARB1, FUBP3, FOXL2NB, TSPAN17, NDUFS8, H3C15,
CITED1, TIGD1, LIPA, CUEDC1, CDC20, RGR, TUBGCP4, NQO1, HAUS3, KDM2B, FAH, GGPS1, MRS2, SACK1E, CDH11, QPRT, OVGP1, BARHL2, ZBTB42, RCBTB1, NCAN, NFKBIA, THSD8, CIB1, FCHO1,
NAPG, AMER2, PAK1IP1, TFPT, PDLIM2, HOMEZ, NUBP1, AKAP11, BARX2, ALDH5A1, RAB40C, MSI1, CD163L1, TRAV19, ARPC5, C1GALT1C1, RNF4, ZBED5, TVP23B, MSL2, PRSS57, HPS4, PSD4, CHCHD2, VSTM2L,
CYP26B1, PDCL, PROC, ABCF3, CCDC6, LCN6, MGA, MPST, DEK, MID1, DBF4B, COXFA4L2, BMF, EPS8L2, ZYX, DHCR24, H2AC4, OR11H4, PXDN, DCAF7, HID1, PRDM16, TLR6, HNRNPDL, NFYB,
PLEKHB2, GPR137B, ABCA3, PSMC1, UGP2, HCFC1R1, CLIP1, CCDC88A, FERMT1, ALOX12B, C9orf40, TMEM255B, ANP32D, OR51D1, GNB3, UCK2, VARS2, HORMAD2, CRAMP1, OR5H1, UBXN7, MXD3, YWHAE, RBM38, SLC35E2B,
EEF1B2, LNP1, CUX2, CPSF3, ECEL1, MAST2, GPAT3, PLAAT1, SELENOM, IMPACT, PHLPP1, ACOT9, ADCY7, ADCK5, RXFP2, DGAT2, BMP1, PADI2, ZNF3, DMRTC1, AMPD3, TRIM37, OPCML, AADAT, ARID1B,
NPL, PCDHB3, MRPS22, FMO4, TMEM35B, C1RL, HSD17B11, XTBD1, LHX5, HESX1, PTGFR, SDR39U1, IDO2, TRIM58, ADGRF5, TBC1D2, VEPH1, HTR1E, DRGX, PTGS2, TFF3, GPSM1, DLST, PPP2R1B, ZBTB17,
EGLN2, GFRA2, TRAPPC2, MED10, NMB, FAM177B, ZBTB34, AKR1A1, RFPL2, VIPR2, BLZF1, ACTR3C, TAF5L, RTL8A, SHROOM4, TWF2, MAMDC4, TSLP, C11orf24, KCNH5, PCDHA2, ASGR2, SNX24, CBLL1, CDKN2A,
TMEM41A, ANAPC5, NOC4L, JAG1, ZNF366, CAPN8, SLC2A5, ADGRE5, GNA15, LYSMD2, MAP1S, NUP133, MICU1, CNTN2, FEZ2, LIMK1, ZNF384, TRAV38-1, TAFA4, SLC22A5, UBE2Q2P16, BCLAF1, ZNF514, CLDN12, DCUN1D1,
BRPF3, PAPSS1, DLGAP4, PLBD1, GGT5, TEP1, BTNL9, TCEAL4, HSD17B12, CLIP3, GABRE, SRGAP2B, TEKT5, CDK12, CDC42BPA, LRRC71, PFAS, TRIM62, GAS7, SLC52A1, LZTS2, CSRP3, BCHE, NEURL4, CHRD,
CUL9, DNM3, WDR89, ZFAND3, PLA2G2A, MRM2, PLSCR2, ILRUN, DOK7, CPNE2, SYCE2, SNX6, SNX11, TWF1, NKD1, RALGPS1, QRICH2, PUS1, MARCKSL1, BSN, MTX3, NPC1L1, MATK, PCDHB9, NRBP2,
GPD1L, F2RL2, PAK6, PNLIPRP2, METTL9, SHLD1, SLC35G5, POGZ, SUMO2, SDC1, EXOSC9, UQCC1, SPATA6L, ATM, ARL11, EVA1C, LEO1, COL8A2, PLA2G10, PABIR2, WFDC2, MTIF3, KIF16B, LAPTM4A, ZNF577,
PMPCB, FPR3, CNPY4, CDCP2, ACOT7, CDH22, C10orf71, DRC2, COG5, MPPE1, MFN1, CXCL13, KIF3C, IAH1, PPP1R10, C7orf25, TAPBP, DCAF12L1, SPIN3, OAS3, LAP3, ZFP69, PPP1R3D, IFIT1B, RASD2,
GPR101, MGAT3, KCTD11, SLC22A6, KCMF1, PYDC1, ARPC4-TTLL3, ARHGAP35, TRPC4AP, TSSC4, OR4K1, GAD2, PKD1, KLC4, ST3GAL5, KCNK12, BZW2, MBOAT2, CCIN, DOC2B, SDC2, THAP4, KDM5C, PNMA1, USP1,
GALNS, NUDT8, CASP9, LCK, KCTD20, DNAJB13, ZNF471, CLEC10A, ACBD6, VPS26C, SIMC1, SESN2, TSPO2, WDR82, RAB3GAP1, ZNF385B, UPB1, ARPC5L, KAT5, CCDC80, MRPS27, PON2, HDAC6, GORAB, ZNF224,
ARL2, CYP2C9, HMMR, THOC5, POM121L2, RGS5, GPR137, LIAT1, RBM3, MED13L, POLE4, FOXP4, TBC1D9, BRD7, ALDH2, GCNT1, LOC102724652, C11orf52, SKA3, SERTAD3, PIR, LIMS2, TMEM145, GNL1, KDM1B,
WIZ, CRBN, NUDT9, OTP, FAM3C, TPCN2, RABL3, EML6, SLC45A4, SLC7A5, NID2, PHYHIPL, CATSPERQ, KCNV1, POLR2E, TLR8, ERF, GPER1, RRAGD, P2RY6, NTSR2, ZNF689, ANAPC13, NME2, DOCK1,
FBXL5, ADRB3, ZBTB46, PAFAH2, LRRC28, ALG5, RHOA, SSC4D, CA12, LECT2, MOB3B, MIER3, AQP4, TLN2, MEIS1, ARFGEF1, UBP1, PPP1R2, PIGX, CCDC92, EML4, GK, TBC1D24, TFIP11, GABARAP,
MTARC1, DHX32, UBE2M, RPIA, RAD9B, ZNF75A, HIRIP3, ASPDH, MIA3, SKP1, MMP16, CCDC12, KLK13, LAMA2, GRIN1, SLC10A7, ATP6V0E1, SPPL2B, ARAP2, GOLGA3, ZNF135, SF3B1, OSMR, DSC1, ZNF578,
DDX41, ATXN7, BACH1, HLA-DPB1, CALY, MBLAC2, NREP, NRBP1, FHL1, HOXB2, TECPR1, FAHD2B, MLLT10, EFCAB5, LIN28A, CCDC112, C1GALT1, RHOG, GJD2, RNF39, HOOK3, MEAF6, PRPF3, ASIC1, SPRING,
MTPN, PI4KB, KCNS1, MZF1, ATXN2, UBR1, TMTC4, SMIM13, CHD4, GPC6, MAPKAPK2, UCHL5, TMEM183A, NAALADL1, ENTREP3, NOL7, SELENOF, SAMD5, IFNL4, RHOQ, CDCA8, ERICH5, ECT2L, URB1, PCDH8,
DIAPH1, RBM24, CAMSAP1, ZBTB2, KLHDC10, CTXN2, DLGAP5, DDX42, CACNA2D4, B3GALT1, STAG1, PTPN9, ZNF622, SH3BGRL3, KITLG, DBNL, PATJ, CHD8, C12orf76, PGS1, TIMM29, GRAMD1C, ITGA2B, DNAAF3, FECH,
NYAP2, MAP3K21, MAP6D1, CPXM1, LRRTM1, TUBGCP2, IL17RC, NOXA1, SH3BGR, SNAPC5, MTRNR2L12, LMNTD1, INHA, DNAAF4, ABCF2, SMC1B, SH3PXD2A, RPS6KA2, NAGK, NOP16, ZGRF1, TM9SF2, AP1G1, METTL4, ZNF264,
SELENOP, KCNIP4, LCMT1, PDRG1, SLC35B3, SOX1, TTPAL, BDKRB1, NRF1, PPOX, SLC49A4, MAGEA10, GFRA1, NRG1, RAPGEF2, NIPAL1, ARID3C, LCORL, DYNC2LI1, RFX5, RAB1B, TRDJ1, MRGPRX4, C8orf48, MAP7D1,
PPP1R42, IDNK, HFE, CACNG3, ARCN1, SGCA, ATE1, RHBDD3, NSG2, VAT1, FGR, ZBP1, ITGAL, NRSN2, SSTR2, BCL7C, MPZL1, EFNB3, DNAJA1, GOSR2, LRRC3B, HTR2C, AP4E1, ARHGEF33, PANK4,
RAB2B, FOXL2, DNAJB5, BLM, ARL5B, GNG10, VPS37D, LMTK3, MOCS1, SRL, MEX3A, FBXL2, GHITM, PFN2, OR2AG2, RIBC2, LSM5, LRRIQ3, LINC02694, PFKFB2, PES1, SLC45A2, ABHD14B, CX3CR1, EFHB,
KIAA1217, PAX5, FBN2, FBXL16, SNED1, ADCYAP1, ESRP1, LARGE2, EPM2AIP1, FAM227B, ZNF768, GOLPH3L, TRAK2, ASXL3, PKHD1, POC1B-GALNT4, SARNP, CACNG4, ZNF562, BRD4, KCND3, MRTO4, TUBA8, TRGV8, TMEM244,
PAK4, RTF1, PKP4, CFAP107, GRIA3, AQP1, COL4A5, GEMIN6, B3GLCT, KDM8, CRIP1, ARHGEF5, PTGS1, ZNF532, CDKN1C, PYCR2, SLC6A3, FADS2, OR11H1, HEPH, CFP, B3GALT5, PDE8B, DDO, WDR93,
ADCK1, RGMA, ACTRT3, CCDC174, S1PR1, KLHDC4, TGIF2, EGR1, AGPAT1, PTPRCAP, SCIN, HLTF, LSS, GAP43, TMEM237, MICAL2, GON4L, IFT38, RBPMS2, POLB, TAPT1, CCL20, SCML2, TMEM156, CHIC1,
SHISA4, HOMER2, TM4SF4, PKD1L1, PMAIP1, SOX7, UBE2U, BANF2, FOXO6, RAB7A, CCDC178, MAPT, MOB1A, BIRC5, SLC44A4, PIK3R2, SLC12A2, PKD2, UBE2B, MAML1, EIF2S3B, ZNF184, DHRS4L2, LIMD1, AMIGO1,
CHAF1B, LCMT2, PCYT2, FAM110B, KEAP1, PLIN2, ZNF677, AP2S1, CRTC2, CDC42BPG, FOXK2, ITGB7, ZC3H12A, GSTM2, ORC5, AOC2, MRPL16, LRRC37A3, MAP3K7, ARL5C, VAMP1, VKORC1L1, SGF29, FNDC1, BMAL2,
VMA22, CSMD1, AMD1, KAZN, KCNF1, SGSH, UBE2D2, KANK4, ENTR1, CFAP299, POMT2, CD200R1L, ILF2, PAX6, RCOR2, CDK17, LRRC14, COX4I1, SUPT4H1, ADRA2A, ACSS1, SRRD, LRRC74A, LNPK, GALNT13,
UBXN4, IDI1, H3-5, SEZ6, GGNBP2, GFM1, ZNF345, ISG15, ZMYM4, SERPINA1, FYTTD1, IL26, CLEC16A, CD46, FYCO1, RAP1GAP, PGC, KRR1, IL20RB, ATP5F1B, HSD3B7, COMMD9, TMEM263, CD48, DPF2,
GLIPR2, ADK, MELK, HSD17B10, B4GALNT1, TTC9, DERA, RUSC1, CMYA5, PRLHR, P2RX4, STUB1, NSD2, ANKRD20A4P, ZEB1, ATRNL1, NPB, LMAN2, SDCBP, SOX8, FAM13A, GPX1, NISCH, STEAP1, C8G,
GPR149, NFE2L1, PTPRF, TMEM25, TFAP2C, CHGA, TPRG1L, GUCA2A, HTR2A, RPS28, NOL12, GIGYF2, CD300LG, PRKD3, SH2D3C, SLC30A8, DNAJA4, POFUT2, NOAZFP, CHMP1A, TIGD4, ATXN3, CYP7B1, CAMK2N1, DAPK2,
SCGB2B2, ALG14, BAZ2B, TMEM268, CALR3, RAB22A, SIDT1, FHL3, POLN, ZNF709, ZNF585A, NATD1, NDUFV2, ESX1, BCL6, CCDC90B, CNOT9, VPS16, LRIF1, INSL6, PSMB7, VSIG2, FKBP1B, RNF25, CASS4,
CPA4, ATP2A2, UTRN, IL17D, FOXA2, ERP27, TXNL1, RFX7, SLCO6A1, RYR3, PURA, CTNNBL1, TP53TG3, ULBP2, ATP8B4, LAT2, SAMD15, CD300LB, INAFM2, BTBD17, RPS26, OPA1, ABHD11, COPB2, TAF1A,
FAM110A, ACOT1, LIN9, DNAJC5, SORCS2, ZC3H12C, CCNP, AP3S2, ZBED6, RFESD, SYT2, CHRNA4, PDZD4, RPAP2, PKD2L2, GFPT2, IGFBP7, SPATA33, RCL1, RAP1A, RC3H1, SCN9A, MRC2, PHF14, HOXB8,
KLHL9, POLA2, ZNF225, GFM2, ABCC5, ELAVL1, PRNT, UST, KMT5B, MESP1, RTP4, FOXO3, GPAM, C3orf86P, MAP4K3, F11, YARS2, ERBIN, ABCA8, PRKAA1, FOXH1, RTN4RL2, ARL6IP5, ZNF652, SLC26A1,
STRIP1, IQCC, C8orf88, HAUS2, GFER, CHRNA9, ACER1, FGF6, TNFAIP8, ARL4D, ZCCHC9, TAL2, PRAMEF20, MBNL3, SLC25A31, MOCS2, ZBTB12, ZNF77, ZIC1, CPSF6, HHLA1, CDK9, TAF10, ANKRD13C, CRIPTO,
CD200, PSMD2, PTPRN2, PSD3, GASK1A, NT5C, TBC1D10C, AIRE, PDCL3, CPEB4, SPAG5, ST8SIA5, CRHBP, PEX12, HMCES, FNTB, KLHL3, MXI1, RMP64, CHMP2A, OTULINL, ARHGDIA, ZBTB7C, FUT4, FMNL1,
TBP, SNX8, VWCE, UQCRH, TARM1, ZNF705D, SPOPL, TFAP2B, ARHGEF2, C10orf143, CCDC159, RBMXL1, NAGS, TRPC7, KAZALD1, ZNF260, LZTFL1, TAF7, GATA6, IL1R2, NIPSNAP1, TMEM215, MED28, SDR42E1, SLC44A2,
NEIL3, GPX4, KMO, CCDC152, MXRA8, XPO4, GID4, KIF1B, TRIM14, CCZ1, SLC35D2, ADCY3, SHOX2, MTCH1, RHBG, JRKL, UBE2R2, MTHFD1, RFX4, FBLN1, CHRNA2, RIC1, ZNF70, CDK3, CHST7,
STX6, ARHGAP22, KTN1, PLCD1, ACSF2, WSB1, CCDC177, NDUFA9, SORBS1, TRIM56, TTLL10, CD59, COA1, TMEM33, PHF3, EXTL1, IFT46, GNG8, HAS1, GRID2, CARF, ZNF620, LIMS1, SND1, MUC12,
FCSK, ECI1, RPL37, SMC1A, FBF1, IFNGR1, WDR5B, RANBP2, SUDS3, HYCC2, PRUNE1, ZNF485, ATP5F1A, MAX, EXOSC1, IL36G, ALKBH7, TMEM132E, SYNJ1, HES2, PPBP, KYAT3, CARNMT1, IRF6, RAD54L2,
SLC12A7, QRFP, PRKAB2, ZNF800, ZFP36, MAN2B2, EMC10, BBS9, KCNN4, C5orf63, CCDC110, FGF22, DCC, RTN1, DDB1, SHISAL2A, MZT2A, VPS37C, PABPC4L, HEATR6, SEPTIN5, FSIP1, ZMAT1, NUAK1, ANKRD34A,
TCN1, TRIM36, ADIPOR1, DENND11, HNRNPH2, NAAA, MRPS34, PERCC1, RPRD2, ARHGEF12, APOM, ZSCAN20, MAN1B1, SH2D1B, EVC2, CKM, APBB1, TMEM130, TMOD2, NKAPD1, NIPSNAP2, HDAC10, PAQR5, BCAS3, LYRM4,
POLK, BRPF1, PALS2, LCAT, BAP18, FRMD4B, AKT1S1, COL4A1, CCDC166, FBXW12, CKLF-CMTM1, ALDH1L2, BLTP1, TIMP1, B4GALT4, CDK11A, MAP3K2, FAM234B, MADCAM1, NFKBIZ, TLN1, ARG2, RAB20, REEP1, FAM78B,
NFKBIL1, CD79B, MIOS, MLXIP, OCIAD2, POU2AF1, ARTN, ZNF250, SLC6A6, MDGA2, FGF5, KAT6B, SNX32, ZKSCAN7, BCL2L2, GZMM, SLC7A6OS, SELENOT, RNF122, CCDC15, CARHSP1, HNRNPUL2, RNF166, TAS2R38, CIZ1,
HEATR1, TRAPPC4, SPEN, ZNF347, DSCAML1, RAD52, NPAT, ASF1A, ENTPD3, STAM2, SNTA1, MRPL12, EXT1, FAM204A, DEGS1, LZIC, TJP1, DHRS1, ISCU, GDPD3, EPHA1, FERMT2, AMBP, H2BW2, STEAP3,
PPL, USP9Y, SNX33, ZDHHC4, CACNB2, WASL, PHAF1, SLC10A4, SF3B6, PKIG, PPP4R3B, CXCL2, WDR6, GOLGB1, CIMAP1D, CCNQ, PPP3CA, UPF3B, CTR9, NUMA1, OPRD1, DLL3, EPO, RPL29, RASSF7,
CDK5RAP3, PHF21B, DOHH, SPI1, PRRC1, CAB39, MMS22L, REEP5, SIK1, RAMP2, RHPN1, C7orf57, PRR3, GPBAR1, CPXCR1, DIP2C-AS1, AFG1L, ATF3, SATB1, ZSCAN25, OLIG1, HK1, TNNI2, HRAS, CDC34,
RABAC1, ACTN1, ARMC3, FGF8, PCLO, SPOCK1, THG1L, TLE3, NCAPD2, ACSM3, LRRC36, BLTP3B, REEP3, TRIM3, TMCO6, RHEB, ALKAL1, ARAP1, SCFD2, SLC6A8, SLC49A3, IGFBP2, WDR7, PIK3CG, SYNPO2,
USP38, MGST1, STYXL1, FZD9, YTHDF2, HAL, KLRG2, CCNJ, TMEM106C, PPM1M, GRM6, MRGBP, AIFM3, RANBP1, CCDC146, ACP3, OSBPL10, ZNF35, DYNLT1, COMMD2, PANX1, ACYP2, NCAM2, IGKV1-27, INTS12,
NLGN1, SNRPA, RSRC2, C1R, HUS1B, CARS2, PIGW, TSPAN11, GLT6D1, GNPNAT1, HILPDA, ZNF525, GDF11, AHCYL2, CILP2, SIN3A, PALS1, PAQR7, H2AC12, TNNT3, COX7A2, ZNF599, EOGT, CRY1, NMNAT2,
EIF5, SFTPD, DCDC2C, OSGIN2, FAM241B, RBBP6, RELT, TMEM158, SERINC2, SAT1, NAPB, IL1A, SLC38A4, QTRT2, CDKL1, ABI1, KRT13, FEN1, ETNK1, SRP19, EPS15L1, ZNF846, ZNF227, XPNPEP1, C1QTNF7,
NAA20, PILRA, EIF4H, GNL2, UBE2Z, NACAD, BTN3A1, ATP4A, LUZP1, GSX2, CD247, ARL4A, MIS18BP1, ZRANB2, PCIF1, IGHV1-3, GOLIM4, OMA1, TLR7, ITCH, PINX1, COX6A2, MTMR12, SULT1C3, RAD21,
WARS1, PSMA3, RPL17-C18orf32, FMO5, ZNF585B, LRRC7, MKLN1, RNF5, CSNK2A2, C19orf48P, SELENOW, PLAGL2, MVP, L3MBTL1, TMEM196, TFPI, TMEM105, KCNC1, ABLIM2, TNKS, STEAP4, SLAMF8, HYCC1, TMUB1, CPNE1,
EVC, SUSD6, POC1A, SCARA3, EFEMP2, DEUP1, PIGT, TUBA3C, EIF3I, ALPK2, ZNF586, PCDHB8, IGHV3-7, ZNF277, ADAM15, TIPE3, SLC25A43, TMEM80, MPI, POP1, CCDC148, SOX11, SENP3, TRAV8-7, MTMR9,
GNAT3, ATP2B4, LRRC75B, SLC60A1, TMEM178A, ABHD18, TIPE2, MAF, DLX5, ZNF141, VAT1L, DLG1, MAGI3, RNF227, TGFBR3, TUBB3, SIRPB1, FAM229B, RAB39A, TRGV3, MUC20, GTF2F1, ABCB10, COPS9, DMAC2L,
PPM1H, FCHO2, GTF2A1L, MTARC2, TMPRSS11F, ARMC2, PTDSS1, TIMELESS, SYTL5, C1QTNF9B, PPIG, MED13, ZNF211, SLC8A1, ESM1, TSPEAR, IER3IP1, TMEM266, CCDC141, EPOP, NR4A3, INTS2, SLC23A1, EFNB2, NICN1,
NBPF26, HDAC3, DUSP12, RIMKLB, HYKK, RPLP0, KLF10, ENTREP2, SCFD1, CLIC2, SETD1B, CCDC57, TMEM242, ID2, MTREX, FCRL5, UNC45A, ITGA2, ASB10, DOC2A, KIF14, GADD45G, AKAP19, CLDN18, MT-CO1,
IARS2, CYBRD1, ZNF708, TMEM203, DNAI4, HMGB1, CCN3, OMP, SLC66A1, USP20, MED17, GPAT4, HECW1, HNRNPH1, MRFAP1, ZNF510, APEX2, ERMN, APOL2, DDX51, ZNF865, CHADL, COG3, DUSP28, IL17RA,
ZC3H15, MRPL42, SEMA3C, SCGB3A1, RETSAT, GLS, BMAL1, CCDC30, MAGEB17, CTNS, VSNL1, CCDC180, CHKB, KCNH8, ZNRF2, TMEM219, TRAV26-2, SLAMF1, GOLGA4, POU3F2, ST3GAL4, EML3, DCPH1, SLC17A3, CRYGD,
TBC1D28, IGF1R, PHLDB2, RNASEK, FUS, PRDM6, PDE1A, RABL2B, PIP4K2B, CREB1, OR4D9, NXPH3, SNX12, RHOB, CDKL2, TRMT6, CCER1, COQ5, FCGR1A, UBTD2, ZNF316, BARX1, TADA2B, DNAI7, BST2,
CDR2L, SDHAF1, RPA1, KRTAP4-6, MX2, PLD1, C6orf132, SF3A3, F2R, C6orf163, TTC31, ETS2, TRHDE, FBXO10, SVIP, DUSP1, POLR2I, PLA2R1, PGBD1, TPK1, UGT2B10, CACNA1H, EYA3, SUFU, WDFY2,
ZSWIM4, DGUOK, DBI, PRKAA2, DLGAP1, USP22, ANKRD16, NUFIP2, GALE, SLC16A7, CYP26C1, POLR2A, S1PR2, ALPL, FUT8, LRRC61, SCNN1A, GMPS, FAM47E, RIMKLA, WIPF3, PFKFB3, FAM107A, SNX1, ZNF107,
CAPN14, SEPTIN4, ARFGAP2, SNAPC3, ENO1, MTHFS, SYNDIG1L, NT5C1B, ATG5, ZNF284, KCNMB1, RCBTB2, CPNE5, LZTR1, PCDH10, UBXN11, SH3GL1, SALL4, GAB3, ZSCAN5A, SLC18A3, IL17B, RAD17, FAM111B, PDLIM5,
CCDC71, MNS1, ACP7, RNF113A, MS4A14, EEFSEC, KLRG1, RAB6A, ACOX1, AKT3, CDHR1, TCF7L1, CDIPT, FAM221A, RNF14, RAB4A, CYP11A1, SLC1A3, ZFP90, MMS19, DOCK8, TOMM40L, FAT4, PGBD2, ZNF691,
LTBP2, APPBP2, COL20A1, RBM39, DMRTC2, RTL6, SSH1, PCK1, CD5, ID1, TINCR, NUSAP1, DNASE2, FAM53C, IQCB1, ST3GAL6, SRF, TEX56P, NR1D1, AEBP1, PDGFA, SLC16A5, MTRNR2L8, SLC25A37, PRODH2,
DNAAF9, ELN, TSPAN3, SEC22C, HBQ1, CFAP43, PCBP3, MELTF, FCGR2A, CYTH1, ZNF230, ZNF671, AXIN1, ATAD3C, SERPINF2, SLC71A1, CNPPD1, ACOT12, LCN8, MBLAC1, SLC6A9, FLRT3, EIF2AK1, LIPN, COX6C,
EIF4E, ATP6V1F, SINHCAF, HSPH1, RFC5, POGLUT3, ZFYVE9, APBA2, RAPGEF5, IL33, CACTIN, CBLN1, TNIP1, NRG2, USP21, CAPZB, DEPTOR, ZNF561, ZNF582, NMUR1, IL17RB, FTSJ3, CACNA1C, ZFP1, BIRC3,
SLC25A5, WNT7A, AP5S1, SYNRG, NCMAP, HLCS, FGF7, ACAT1, INPP5K, ESYT1, HGH1, BASP1, TRAJ48, MYO7A, TMEM167A, RGCC, SMG5, RPL36A-HNRNPH2, MOBP, ZGPAT, ZDHHC11, ABITRAM, CDH17, EXOSC10, TFAP4,
CDH6, GCA, CENPVL3, BORCS7, FAM240C, PSMC3IP, KIF27, SKIDA1, CXCL10, GABPB2, TSG101, TTC29, INF2, PCDH9, NPC2, TIPIN, CLEC7A, SAMD13, DORIP1, TOMM34, PLA2G4B, EXD1, GJC3, ASL, PEX19,
SIX5, TOM1L2, HEATR5B, CYP39A1, GSTM5, HHLA2, CD8B, PIP5KL1, BNIP3L, SERTAD1, C16orf46, MVK, ORMDL2, CHODL, RPS14, TTC4, CYFIP1, NBN, SLC2A9, MRPL35, CHEK1, NMRAL1, ZNF341, ZFAND2B, RDH16,
SYCP2, NPY1R, COQ7, CSNK2A2IP, TMEM106A, MYH7B, FGFBP1, COQ2, TSLIG3A, MLLT6, TRMT1, CFL2, OR6N2, SORT1, TBL3, TANC2, PPP1R21, SCTR, EIF2B2, ZAR1L, LGI1, TMEM87B, DEFA1, CCDC83, SLC12A4,
RAB27A, GPT2, SIM2, FAM107B, TSC22D2, PPIE, KANSL1L, ADGRL1, MAP4K4, IL9R, XPNPEP3, TOLLIP, TNFSF13B, SNF8, PNLDC1, CEP85L, KLHL36, ZCCHC24, MIMS2, TMEM59L, SAE1, UBE3B, CCDC170, ALKAL2, ECT2,
FREM3, LAMC2, DCTN4, GIPC2, ATP2C1, ZNF701, FBXL13, C1orf216, PLA2G4C, ORMDL1, PAOX, RCC1L, FAXDC2, GALNT16, PIK3R1, AGBL2, HLA-A, CHD3, CFAP53, SEC11A, NSUN5, ACAD9, RPRD1A, PIK3C3, LRP1,
SOWAHB, GLCCI1, CABLES2, PI16, GNGT2, PGGT1B, PSMC5, ANKRD36C, NLRP3, ISOC2, DDX19A, ADAMTS15, ZNF697, LSM14B, PLD5, BAG2, BUB1B, INTS4, GRB2, MYL5, ARL8A, ATG2A, SPINT2, PAICS, CAPS2,
DOK2, COLGALT1, GDPD5, ADGRE1, SMARCD2, COQ3, CEP85, CDH24, TRAM2, ACYP1, MCPH1, GALT, UBLCP1, SRC, ITGAM, CFAP20, AKAP7, USP13, STX16, LKAAEAR1, USP53, TTPA, GLRB, NCBP2, CNN2,
PRAG1, KLRC4-KLRK1, CCDC74A, RIMS2, DNAH10, EFCC1, SLC31A2, XRCC3, KCNMA1, KCNH6, H2BC4, PRPF40B, B3GALT4, FLT4, POU3F1, MAK, ETV7, GPRC5A, PDK4, CENPS, CATSPERZ, TBC1D1, KCNK17, DGKI, FAM180A,
PELO, CENPU, IGLV6-57, FBXO8, MSRB3, LRRC23, KHNYN, MRPL37, TMEM214, LYPD5, PGP, TYW5, TMEM115, FHAD1, RXRB, ABCC8, PIAS3, TCEANC2, CFAP45, ZNF200, ZNF385A, HMX3, NR2C2AP, CXCL1, NIBAN2,
RPS4X, EFCAB10, NDUFAF4, TPM4, TNP1, TBX2, IGLV7-46, YEATS4, NCKAP5L, MDK, PLOD2, ACOD1, PARVA, REM1, ERLIN2, SUN2, ZNF407, MYRFL, VNN1, ZNF454, ADGRG4, LPCAT4, PGLYRP2, ZNF786, MAP2K1,
MFNG, TOP2B, FAM133A, REST, HUS1, GRIN3A, SYDE2, SREBF2, MTNR1A, MTRES1, CFD, PPP4R2, CLN6, RNF128, FOS, KRI1, FSD1, ADAP2, MMP26, ACTL6B, MMP10, PCMT1, PPP1R3C, FOXO1, PHF5A,
RBM8A, ADAMTS2, BGN, CPLANE1, LHX6, VPS26B, WDR3, PRDM11, MRPL33, EMC3, PRDX4, TMEM72, MAGEL2, FNBP1, PBX3, DFFB, PPP2R3C, SENP7, POLR3B, LY6E, CTDSP2, UFC1, BRAF, BCKDK, NUCB2,
BACH2, OTOP2, MUCL1, SERPINB11, CORO2B, MB21D2, DMAP1, AARS1, STXBP4, FBXO41, FDX2, ATP8A2, MINDY4B, KCNJ5, RPS20, PPP2R5A, SLIRP, ALOXE3, BCS1L, ASPG, GSTP1, PIGM, ILDR1, AFG3L2, METAP2,
IRF5, PCDHAC2, TSPY2, TNFAIP2, CCDC43, ERICH3, GTF3C4, MARCOL, TRBV27, SETBP1, ZNF776, CRAT, TRIM69, ZNF395, ZNF81, SPINK2, PPFIA2, F3, TCERG1, SLC2A13, KLHL40, ESYT2, OR10J1, ERVMER34-1, ZNF318,
TMEM200A, EPB42, ZNF589, NRL, RHEBL1, TMEM129, ZNF493, MYZAP, CSF3R, RARG, KIF4A, WNK1, KCNE5, ST18, KMT2B, CCDC196, GHSR, DAXX, KATNB1, TRIM2, CROT, PARD6B, ULBP1, RPS6KB2, NENF,
LMAN2L, DMRTB1, TYROBP, ELP1, ATP6V1H, DUOXA1, SMAGP, MPZ, SLC25A20, INTS15, PLEK2, CD36, NPFF, MORN1, TPRN, LYSMD1, CSTF1, C19orf53, KAT8, FAM120A2P, EXOSC3, HAS2, FMR1, HSPB2-C11orf52, RRP1B,
SLC25A30, CPPED1, PTGES3L, VSIG10L, ZNF155, IL15RA, SGK3, SEPHS2, METTL5, CDNF, CAMTA2, SCNN1B, ARL13A, CORO2A, ZNF432, MUTYH, CA3, UBASH3A, ZNF573, MAPK3, CCDC62, SLC38A1, PAMR1, KRTDAP, RRP7A,
SLITRK5, TGM1, NCOR2, CDIP1, PRRT4, PSTPIP1, ACVR1C, PELI3, AAMDC, VWA5B1, EMD, PRRC2C, ARL14EPL, WT1, C1orf53, TOR4A, PGAP1, VXN, ZNF627, KDM7A, PIAS1, ZSCAN18, RPS6KA1, TIGD2, FHOD1,
CLCA1, FASN, FGD2, SLC30A6, B4GALNT3, TGFB2, ZC3H11B, TOR1B, IGHM, ATP6AP1L, SLC8B1, IGLON5, PTPN21, PHLPP2, SUPT5H, RAG1, ATP6V0C, DPP7, CCDC77, HNRNPUL1, CSTPP1, CRLF2, GNAI3, GSTA4, OCA2,
ADGRE3, TRIB3, ZNF214, RSBN1, ARID3A, PSG3, POP5, ZNF534, MEGF8, ABTB1, ZMYND19, LRCH4, ZNF442, PLLP, RBPMS, GPR37, ABLIM1, TTLL13, DDX19B, PURB, GTPBP8, TIGAR, ZNF484, CDHR2, NUDT6,
LRRC52, TRRAP, LIME1, LTO1, FCF1, HS6ST3, TOB2, HTRA2, ZNF365, AKAP3, SPTLC1, ZNF286A, HACD3, CHDH, PAPLN, IDUA, IFT54, GLP1R, SACK1F, CCNG2, VPS39, AQP5, NCR3LG1, KRAS, PIEZO1,
SNX18, TRGV1, AASDHPPT, RAPGEFL1, APH1A, C1QL2, RUNDC1, SDHD, RPS6KA5, CARNS1, BLTP3A, C1orf159, ARB2A, SELENOH, GTF3C3, MSC, RPS3A, PCGF3, ASB16, FIBP, ATP6V1B1, HGSNAT, GBE1, PPFIA3, CHST4,
CACNG1, ABCA6, NEURL1, ZNF740, HTR6, ULK3, PRRT2, MBOAT4, BAX, RORB, PPP4C, SLC25A22, PTBP3, ANLN, SET, JOSD1, UBIAD1, ZNF770, PEX39, WHR1, TMEM150B, AKIRIN2, BIN2, KCNAB3, SPHK2,
C18orf21, NTM, WHRN, MAP3K1, RASAL1, ADAD1, RAB11A, TUT7, SPARC, SYMPK, TEX261, EPOR, COL6A2, PPHLN1, LRRC27, LCN9, USP45, ZNF133, NKAPL, FAM237A, TMEM53, RPGRIP1L, CEP72, RPEL1, ADPGK,
FBXO39, CACNA2D1, GSTA3, RIC3, TDRD3, CAMK2A, ZNF396, ADAP1, STAT4, ACTR2, STRADA, PRDX6, GARIN1B, PNCK, MRPL41, DNAJC25-GNG10, CELA3B, UBAC1, DEPDC1, BTBD8, VHL, MYH15, TBK1, SLC25A4, DAND5,
KPTN, ARHGEF18, DLG3, USB1, CHRM2, SNAP47, GNAQ, BNC2, PSMD11, FAT1, CLEC4C, GPR19, TXNDC16, SPPL3, RIPK1, FAM111A, MAML2, ZNF808, SELENON, MAFF, DPEP3, YTHDF3, FUT6, PIGU, ZNF426,
IRF3, SLF1, SLC9B1, MFAP3, PTK7, MGST3, CCL17, EDF1, DNAJC3, URB2, PAFAH1B3, DNAJB1, TRAJ5, SAXO6, HSPA9, P2RY11, UQCC4, SPEF1, FEZF1, CPTP, MTHFSD, RAP2B, LMNA, ASCL4, ULK4,
SLC45A3, ZNF628, TM4SF19, TMEM45B, EAF1, UGT1A9, MINK1, HIBCH, TXNRD1, LETM2, ACSL3, KCNH4, DLGAP2, LRFN4, KCNAB2, CALM1, CIP2A, ARFGAP3, OAF, USP2, RASL11A, PXDNL, MYH11, SLC39A4, NPAS1,
CFAP418, CCNC, EZR, OR13G1, HSPB9, LOC402624, CHPT1, KRTAP10-7, TUBB6, PDCD5, FDX1, BOLL, ESRRB, ZNF20, CREG2, PDGFD, ZC3H14, PIM2, DLC1, ADGRB2, RIPOR1, MCUB, ZNF668, TMTC2, TREML2,
CYP1A1, ACSL6, METTL24, NFKBIE, FAM50A, CDH2, ATPAF2, ROBO1, RBMXL3, OTUD5, ACADS, PRAMEF14, LASP1, TSLIG2, WASHC4, OGT, PLEKHN1, PSMA4, CCDC3, GOLGA2, VGF, CACNG5, PSG9, HNRNPM, GHRHR

Transcription factor: TRIM28 (tripartite motif containing 28)
